Cardiac-Urogenital Syndrome
Homo sapiens, Rat Genome Database disease ontology annotations

Identifier: DOID:9007788
Synonyms: CUGS
Parent terms: is a congenital heart disease; is a syndrome; is a Urogenital Abnormalities
Evidence codes: IAGP association of genotype and phenotype

Genes annotated directly (1):
- MYRF (myelin regulatory factor): IAGP from ClinVar; IAGP from OMIM; IAGP from ClinVar PMID:25741868; 1 more
